# somatic stem cell division

Organism: Xenopus laevis
Source: Gene Ontology annotations
Aspect: biological process
Evidence codes: ISS sequence or structural similarity

The self-renewing division of a somatic stem cell, a stem cell that can give rise to cell types of the body other than those of the germ-line.

Genes annotated directly (2):
- zfp36l2.L (ZFP36 ring finger protein-like 2 L homeolog): acts upstream of or within, ISS
- zfp36l2.S (ZFP36 ring finger protein-like 2 S homeolog): acts upstream of or within, ISS

Identifier: GO:0048103
Synonyms: somatic stem cell renewal
Parent terms: is a stem cell division
